Organism: Mus musculus
Source: Gene Ontology annotations
Aspect: molecular function
Evidence codes: IMP mutant phenotype

Genes annotated directly (1):
- Sc5d (sterol-C5-desaturase): enables, IMP (part of cholesterol biosynthetic process) PMID:12812989

GO term: sterol desaturase activity
Catalysis of the introduction of a double bond into a sterol molecule.
Identifier: GO:0070704
Parent terms: is a oxidoreductase activity, acting on paired donors, with oxidation of a pair of donors resulting in the reduction of molecular oxygen to two molecules of water
Child terms with annotated genes: C-5 sterol desaturase activity (1); delta7-sterol 5(6)-desaturase activity (1)
